Organism: Homo sapiens
Source: miEAA, miRPathDB GO Biological process mature

microRNAs (3):
hsa-miR-100-5p, hsa-miR-484, hsa-miR-93-3p

microRNA set: ribosome assembly
